# U-118-MG

Organism: Homo sapiens
Source: Harmonizome dataset COSMIC Cell Line Gene Mutation Profiles
Set type: cell line
Association: gene-cell line associations by mutation of gene in cell line
Measurement: gene mutation by data aggregation

Human neuronal glioblastoma (grade III) cell line. (BRENDA Tissue and Enzyme Source Ontology, BTO_0004605)

Genes (294):
ELAC2 DNAH6 BARD1 POGZ BZW2 TAS2R8 SNUPN COBL RPAP3 FAT3 OR51E2 BSN NSUN5 RBM19 BST1 SENP2 PLEKHB2 PDGFRA ZNF317 GUCA2B OSBP2 LRRC37A3 CSMD3 FCGBP CIB3
ARHGEF9 KIF21B TMC4 ACSM5 DYNC1I1 TARS1 SH3BP2 OTOG COL14A1 ZNF496 ZNF725P RNPEP TRIM9 PARD6B SLC26A8 GRK3 FAM13C ST6GAL2 SACM1L BRINP2 IKBKB ACOX1 LGI3 PRDM5 CCND2
IL18BP PHF3 FAM135B IZUMO1R LMTK2 GNE LENG8 ZNF114 NCKAP5L PRR14 LRATD2 NMBR B3GALT2 TYW2 PDZD2 CEP192 PLXNB2 SSX5 ACACB TGM4 ZFHX4 STRBP FABP3 PCDHB13 RASGEF1B
LUC7L CFAP70 DSG2 ARHGEF5 CRYBG2 NLRP4 PNPLA6 DSP THAP5 NPFFR2 GRK2 FAT2 ZNF850 NEURL1 ELOVL7 LIN7C OGFOD2 XIRP2 LCTL PRRT3 DEPDC7 UCKL1 IMMP2L TTC17 FRG1
CCDC38 PTPRS DRD2 ZNF224 ALDH1L1 POLR1A H2AC16 ARMC5 ZNF561 H3-4 GRIN2A LILRA4 GRAMD1A SHROOM4 AMFR HEMK2 PRX RNF157 MADD TEX13B ZSCAN31 RTL5 MUC19 TRIM51 MUC12
SH3GL3 COL5A1 PCDHGA11 CEP295 EXOC2 IL7R IGSF5 WWOX KIAA1671 XDH GRM7 VPS13A ARPP21 PRKN ANAPC4 TDRD5 GIMAP2 PPP2R2B LMBR1 DNAAF11 YBX1 MAP2K6 GPR55 PARP12 MTOR
TESK2 TAS2R9 KCNT1 MFSD2B MNMIP1 MTCL2 C1R ATP7B FMN2 GEMIN4 DPH3P1 LRP2 DNMT3A MUC5B EPHA7 UNC79 GCLC APCS PPP1R10 FOXN3 ANKRD12 CARS1 ZNF441 TRRAP GPR108
GAS2L3 DNAH1 SPAG1 CPXM2 HMGXB4 ADAM17 MBD5 ANKRD42 ST6GAL1 PCNX4 MUC4 CEP162 CSMD1 JAK2 TUBB4B MPDZ LCA5L CSMD2 ZC3H10 ERCC3 NEO1 TMEM108 AGR3 LEO1 OR2T33
SLIT1 GPC5 CDH8 HOXA1 UTP20 TBC1D30 CHSY3 ARHGEF25 SLC27A5 KLHL1 SAMD9L DPY19L1 TNKS2 TP53 BMP1 TRIML1 SLC39A9 CCK CAPN14 CCS PTEN PRMT9 ARHGEF11 INPP5J GLYAT
BPTF CDC123 NVL RECQL5 DISP3 STAG1 ADCY4 PTPRJ RBM28 TSPYL4 CACNA1H BTRC TAF1A PC ABCB5 PKD1 SYNPO2 FBN3 SULF2 SRRM4 FAM120B SLC4A11 RORB HLA-DQB1 CHD7
TRIM65 SLC9A9 HRNR CD5 ECT2L PGD BCL11A BMP6 ARHGEF4 MIDN OR6M1 ZNF837 FNTB ZBTB10 OR2L13 AVPR1A ANKS4B ADAMTSL2 MTA3 SEC16A CAMK1 AKAP9 LPCAT4 COL4A6 JAG2
IGSF10 KATNIP CHMP4C MYH3 TBL1X DIP2C GABRR1 CBS KIF3A RUNX2 MX2 ELOVL2 OR4C5 ZNF253 CYP11B1 DNAJC1 VCPIP1 VPS35 MUC5AC
